Persistent Mullerian duct syndrome
Homo sapiens, Enrichr library Rare Diseases AutoRIF ARCHS4 Predictions

Set type: genes associated with a disease
Resource: https://amp.pharm.mssm.edu/geneshot/

Genes (200):
ABCC1 ABCD1 ABL1 ACIN1 ACTN4 ADAM15 AKT1 ANAPC2 ANKRD52 AP3D1 APH1A APLP2 ARFGAP1 ARHGEF11 ATN1 ATRN ATXN2L BAG6 BLTP2 BSG CABIN1 CCAR2 CDC42BPB CDC42EP1 CEP170B
CHERP CHPF CHPF2 CIC CLCN7 CLPTM1 CLUH CNOT12 COL18A1 CPSF1 CTNNA1 CTNND1 CYFIP1 CYP11A1 CYP11B1 CYP17A1 CYP21A2 DAG1 DDB1 DGCR2 DHCR24 DNM2 DVL3 ECE1 EIF4G1
ENTPD6 EPHB4 ERF EXOC7 FBRS FBXL19 FDX1 FDXR FGFRL1 FLII FLNA FLNB FOSL2 FOXO4 GAK GALNT2 GANAB GASK1B GATA4 GBF1 GCN1 GLUD1 GNS GRAMD1B GTF3C1
HCFC1 HDLBP HMGXB3 HNRNPUL1 HTT HUWE1 INF2 INHA INPPL1 INTS1 KDM5C KHNYN KHSRP LAMB2 LAMP1 LASP1 LDLR LGALS3BP LMNA LONP1 LRP1 LRP5 LYVE1 LZTS2 MAN1B1
MBTPS1 MGAT4B MINK1 MOGS MYH9 MYO9B NAGLU NCKAP5L NCOR2 NDST1 NIBAN2 NOMO1 NOP9 NR5A1 NRK NUCB1 NUMA1 OBSL1 P4HB PACSIN2 PCNX3 PEG3 PHRF1 PIEZO1 PKD1P1
PLEKHM2 PLXNB2 PLXND1 PNPLA6 POLR2A POM121 POR PPP6R1 PRKCSH PRPF8 PRRC2A PTBP1 PTPN23 PTTG1IP RAI1 REXO1 RHOB RNF40 RP11-958N24.1 RRBP1 RUSF1 SBF1 SCAF1 SCAP SCARB1
SCRIB SDF4 SEC16A SEC61A1 SELENON SEPTIN9 SERPINA5 SH3PXD2B SKI SLC12A4 SLC23A2 SLC38A10 SLC39A7 SLC4A2 SMG5 SNX33 SPTBN1 SRCAP SREBF2 SRRM2 ST3GAL4 STAR STRN4 SUPT6H SURF4
SYMPK SZRD1 TAOK2 TBC1D9B TLN1 TM9SF4 TMEM259 TMEM63B TNRC18 TNS3 TRIM28 TRIO TRRAP TTYH3 U2AF2 UBA1 UBR4 UPF1 USP19 WDR6 WDR81 XAB2 ZC3H7B ZDHHC5 ZSWIM8
